# 7-dehydrocholesterol reductase activity (GO:0047598)

Organism: Mus musculus
Source: miEAA, GO Annotations indirect mature

microRNAs (2):
- mmu-miR-26a-5p
- mmu-miR-34b-5p
